Organism: Escherichia coli K-12
Source: Gene Ontology annotations
Aspect: biological process
Evidence codes: IEA electronic annotation

Genes annotated directly (1):
- ftsY (signal recognition particle receptor): involved in, IEA

Further genes annotated to more specific terms (4):
- ffh (signal recognition particle protein component)
- secE (Sec translocon subunit SecE)
- secG (Sec translocon subunit SecG)
- secY (Sec translocon subunit SecY)

GO term: establishment of protein localization to organelle
The directed movement of a protein to a specific location on or in an organelle. Encompasses establishment of localization in the membrane or lumen of a membrane-bounded organelle.
Identifier: GO:0072594
Synonyms: establishment of protein localisation to organelle
Parent terms: is a establishment of protein localization
Child terms with annotated genes: establishment of protein localization to endoplasmic reticulum (5)
